Organism: Homo sapiens
Source: Rat Genome Database disease ontology annotations
Evidence codes: IEP expression pattern; ISO sequence orthology

Genes annotated directly (3):
- CCL5 (C-C motif chemokine ligand 5): IEP PMID:20182399
- CX3CL1 (C-X3-C motif chemokine ligand 1): ISO PMID:20053825
- CXCL9 (C-X-C motif chemokine ligand 9): IEP PMID:20182399

Further genes annotated to more specific terms (76):
- MICA (MHC class I polypeptide-related sequence A)
- MMP2 (matrix metallopeptidase 2)
- TLR4 (toll like receptor 4)
- CXCL8 (C-X-C motif chemokine ligand 8)
- PPIA (peptidylprolyl isomerase A)
- PDE12 (phosphodiesterase 12)
- IL5RA (interleukin 5 receptor subunit alpha)
- CCL11 (C-C motif chemokine ligand 11)
- AICDA (activation induced cytidine deaminase)
- CCR5 (C-C motif chemokine receptor 5)
- RSAD2 (radical S-adenosyl methionine domain containing 2)
- MUC1 (mucin 1, cell surface associated)
- ICAM1 (intercellular adhesion molecule 1)
- IL17A (interleukin 17A)
- MIR21 (microRNA 21)
- GC (GC vitamin D binding protein)
- TYROBP (transmembrane immune signaling adaptor TYROBP)
- IL21 (interleukin 21)
- ACE2 (angiotensin converting enzyme 2)
- SFTPC (surfactant protein C)
- TSLP (thymic stromal lymphopoietin)
- MMP9 (matrix metallopeptidase 9)
- IRF1 (interferon regulatory factor 1)
- CD46 (CD46 molecule)
- HLA-G (major histocompatibility complex, class I, G)
- CCL28 (C-C motif chemokine ligand 28)
- TLR6 (toll like receptor 6)
- SFTPB (surfactant protein B)
- SFTPD (surfactant protein D)
- IL27 (interleukin 27)
- TLR3 (toll like receptor 3)
- SCGB1A1 (secretoglobin family 1A member 1)
- TICAM1 (TIR domain containing adaptor molecule 1)
- MARCO (macrophage receptor with collagenous structure)
- CD274 (CD274 molecule)
- DNASE1 (deoxyribonuclease 1)
- NGFR (nerve growth factor receptor)
- TREM2 (triggering receptor expressed on myeloid cells 2)
- ACE (angiotensin I converting enzyme)
- TLR7 (toll like receptor 7)
- SFTPA1 (surfactant protein A1)
- CD28 (CD28 molecule)
- TLR2 (toll like receptor 2)
- MUC5AC (mucin 5AC, oligomeric mucus/gel-forming)
- TACR1 (tachykinin receptor 1)
- IL33 (interleukin 33)
- SARM1 (sterile alpha and TIR motif containing 1)
- IL18 (interleukin 18)
- CXCR3 (C-X-C motif chemokine receptor 3)
- IFNG (interferon gamma)
- TLR8 (toll like receptor 8)
- IL10 (interleukin 10)
- CFTR (CF transmembrane conductance regulator)
- CCL1 (C-C motif chemokine ligand 1)
- NOS2 (nitric oxide synthase 2)
- CXCL1 (C-X-C motif chemokine ligand 1)
- RIPK3 (receptor interacting serine/threonine kinase 3)
- MAVS (mitochondrial antiviral signaling protein)
- CX3CR1 (C-X3-C motif chemokine receptor 1)
- CCL17 (C-C motif chemokine ligand 17)
- CXCL10 (C-X-C motif chemokine ligand 10)
- IL9 (interleukin 9)
- MX1 (MX dynamin like GTPase 1)
- IFNL1 (interferon lambda 1)
- CD1D (CD1d molecule)
- B2M (beta-2-microglobulin)
- IL2RA (interleukin 2 receptor subunit alpha)
- IL5 (interleukin 5)
- IL13 (interleukin 13)
- IL6 (interleukin 6)
- TNF (tumor necrosis factor)
- NGF (nerve growth factor)
- TAC1 (tachykinin precursor 1)
- IL21R (interleukin 21 receptor)
- IL33R (interleukin 33 receptor)
- PDCD1 (programmed cell death 1)

Disease: Paramyxoviridae Infections
Infections with viruses of the family PARAMYXOVIRIDAE. This includes MORBILLIVIRUS INFECTIONS; RESPIROVIRUS INFECTIONS; PNEUMOVIRUS INFECTIONS; HENIPAVIRUS INFECTIONS; AVULAVIRUS INFECTIONS; and RUBULAVIRUS INFECTIONS.
Identifier: DOID:9007244
Synonyms: Parainfluenza; Parainfluenza Virus Infection; Parainfluenza Virus Infections; Paramyxoviridae Infection
Parent terms: is a Mononegavirales Infections
Child terms with annotated genes: Morbillivirus Infections (7); Pneumovirinae infections (69); Respirovirus Infections (4)
